Disease: Costello Syndrome
Species: Homo sapiens
Database: Comparative Toxicogenomics Database
Identifier: MESH:D056685

Marker or mechanism genes (6):
- PTPN11 (protein tyrosine phosphatase non-receptor type 11): PMID 17703371
- BRAF (B-Raf proto-oncogene, serine/threonine kinase): PMID 17703371
- MAP2K1 (mitogen-activated protein kinase kinase 1): PMID 17703371
- KRAS (KRas proto-oncogene, GTPase): PMID 17468812, 17703371
- HRAS (HRas proto-oncogene, GTPase): PMID 17468812, 17703371, 19132118
- MAP2K2 (mitogen-activated protein kinase kinase 2): PMID 17703371
